Organism: Homo sapiens
Source: LncTarD

Negatively regulated targets (2):
- HOTAIR (HOX transcript antisense RNA): Renal cell carcinoma, sponge, cell proliferation(+);cell invasion(+); PMID 20333681
- H19 (H19 imprinted maternally expressed transcript): Osteosarcoma, cell proliferation(+);apoptosis process(-); PMID 27186302

Regulator (lncRNA or gene): miR-141 (microRNA 141)
